acute lymphoblastic leukemia
Homo sapiens, GenCC gene-disease validity submissions

Identifier: MONDO:0004967

Genes (1):
- SH2B3 (SH2B adaptor protein 3): moderate (autosomal recessive, Ambry Genetics)
